Organism: Homo sapiens
Source: Human Phenotype Ontology gene annotations

Genes with this phenotype in their diseases (23):
- MT-CO1 (mitochondrially encoded cytochrome c oxidase I): Genetic recurrent myoglobinuria (ORPHA:99845, frequent)
- COL13A1 (collagen type XIII alpha 1 chain): Synaptic congenital myasthenic syndrome (ORPHA:98915, very rare)
- SARS2 (seryl-tRNA synthetase 2, mitochondrial): hyperuricemia-pulmonary hypertension-renal failure-alkalosis syndrome (OMIM:613845, 1/2)
- STIM1 (stromal interaction molecule 1): Tubular aggregate myopathy (ORPHA:2593, occasional); myopathy, tubular aggregate, 1 (OMIM:160565, 18/19)
- OBSCN (obscurin, cytoskeletal calmodulin and titin-interacting RhoGEF): Genetic recurrent myoglobinuria (ORPHA:99845, frequent)
- CNBP (CCHC-type zinc finger nucleic acid binding protein): myotonic dystrophy type 2 (OMIM:602668)
- GFPT1 (glutamine--fructose-6-phosphate transaminase 1): congenital myasthenic syndrome 4C (OMIM:608931)
- MT-CO3 (mitochondrially encoded cytochrome c oxidase III): Genetic recurrent myoglobinuria (ORPHA:99845, frequent)
- COLQ (collagen like tail subunit of asymmetric acetylcholinesterase): Synaptic congenital myasthenic syndrome (ORPHA:98915, very rare); congenital myasthenic syndrome 5 (OMIM:603034, 2/2)
- CHAT (choline O-acetyltransferase): congenital myasthenic syndrome 6 (OMIM:254210)
- MUSK (muscle associated receptor tyrosine kinase): congenital myasthenic syndrome 4C (OMIM:608931)
- CHRNA1 (cholinergic receptor nicotinic alpha 1 subunit): myasthenic syndrome, congenital, 1A, slow-channel (OMIM:601462); myasthenic syndrome, congenital, 1B, fast-channel (OMIM:608930)
- CHRNE (cholinergic receptor nicotinic epsilon subunit): congenital myasthenic syndrome 4C (OMIM:608931); congenital myasthenic syndrome 4A (OMIM:605809)
- LAMB2 (laminin subunit beta 2): Synaptic congenital myasthenic syndrome (ORPHA:98915, very rare)
- GYS1 (glycogen synthase 1): glycogen storage disease due to muscle and heart glycogen synthase deficiency (OMIM:611556, 1/1)
- ORAI1 (ORAI calcium release-activated calcium modulator 1): Tubular aggregate myopathy (ORPHA:2593, occasional)
- SPTBN4 (spectrin beta, non-erythrocytic 4): neurodevelopmental disorder with hypotonia, neuropathy, and deafness (OMIM:617519, 1/2)
- PNPT1 (polyribonucleotide nucleotidyltransferase 1): Combined oxidative phosphorylation defect type 13 (ORPHA:319514, occasional)
- LPIN1 (lipin 1): Genetic recurrent myoglobinuria (ORPHA:99845, frequent)
- CASQ1 (calsequestrin 1): Tubular aggregate myopathy (ORPHA:2593, occasional)
- UNC13A (unc-13 homolog A): neurodevelopmental disorder with hypotonia, epilepsy, and absent speech (OMIM:621455, 1/1)
- ALG14 (ALG14 UDP-N-acetylglucosaminyltransferase subunit): myopathy, epilepsy, and progressive cerebral atrophy (OMIM:619036, 2/5)
- HSPB8 (heat shock protein family B (small) member 8): myopathy, myofibrillar, 13, with rimmed vacuoles (OMIM:621078, 1/1)

Phenotype: Type 2 muscle fiber atrophy
Atrophy (wasting) affecting primary type 2 muscle fibers. This feature in general can only be observed on muscle biopsy.
Identifier: HP:0003554
Synonyms: Type 2 fiber atrophy; Type 2 fibre atrophy; Type 2 muscle fibre atrophy
Parent terms: is a Muscle fiber atrophy
